Organism: Homo sapiens
Source: miEAA, NPInter mature

microRNAs (80):
- hsa-miR-150-3p
- hsa-miR-520a-3p
- hsa-miR-200b-5p
- hsa-miR-1229-3p
- hsa-miR-520e-3p
- hsa-miR-619-3p
- hsa-miR-1205
- hsa-miR-646
- hsa-miR-520f-3p
- hsa-miR-99a-3p
- hsa-miR-526b-3p
- hsa-miR-556-3p
- hsa-miR-373-3p
- hsa-miR-145-3p
- hsa-miR-3116
- hsa-miR-1976
- hsa-miR-186-3p
- hsa-miR-26b-3p
- hsa-miR-211-5p
- hsa-miR-1225-3p
- hsa-miR-106a-3p
- hsa-miR-134-5p
- hsa-miR-519d-3p
- hsa-miR-496
- hsa-miR-142-3p
- hsa-miR-1182
- hsa-miR-22-3p
- hsa-miR-4270
- hsa-miR-302a-3p
- hsa-miR-17-3p
- hsa-miR-302e
- hsa-miR-200c-3p
- hsa-miR-454-3p
- hsa-miR-1287-5p
- hsa-miR-664a-3p
- hsa-miR-302d-3p
- hsa-miR-520c-3p
- hsa-miR-520d-3p
- hsa-miR-15b-3p
- hsa-miR-4323
- hsa-miR-374b-3p
- hsa-miR-4329
- hsa-miR-520b-3p
- hsa-miR-1261
- hsa-miR-509-3p
- hsa-miR-302c-3p
- hsa-miR-579-3p
- hsa-miR-497-3p
- hsa-miR-3136-5p
- hsa-miR-302b-3p
- hsa-miR-15a-3p
- hsa-miR-615-3p
- hsa-miR-892b
- hsa-miR-424-3p
- hsa-miR-647
- hsa-miR-767-3p
- hsa-miR-3118
- hsa-miR-20a-3p
- hsa-miR-140-3p
- hsa-miR-195-3p
- hsa-miR-486-3p
- hsa-miR-508-3p
- hsa-miR-301b-3p
- hsa-miR-181a-2-3p
- hsa-miR-93-3p
- hsa-miR-204-5p
- hsa-miR-512-3p
- hsa-miR-764
- hsa-miR-16-1-3p
- hsa-miR-5590-3p
- hsa-miR-635
- hsa-miR-372-3p
- hsa-miR-99b-3p
- hsa-miR-548v
- hsa-miR-106b-3p
- hsa-miR-574-3p
- hsa-miR-301a-3p
- hsa-miR-20b-3p
- hsa-miR-510-5p
- hsa-miR-581

microRNA set: CNOT10
